Pathway: glutathione redox reactions II
Species: Mus musculus
Database: MouseCyc, ConsensusPathDB

Genes (1):
- Gsr (glutathione reductase)
